Organism: Homo sapiens
Source: miEAA, NPInter mature

microRNAs (1):
- hsa-miR-331-3p

microRNA set: ARAF
